Relations of Homo sapiens ZNF267 in MSigDB transcription factor motif sets, through Pathway Commons

ZNF267 has its expression controlled by NF1; REPIN1.